# PMC2235195__F1

Organism: Homo sapiens
Source: Harmonizome dataset PFOCR Pathway Figure Associations 2023
Set type: pathway

RA synthesis pathway (Pathway Figure Optical Character Recognition, )

Genes (7):
- RXRA (retinoid X receptor alpha)
- CYP26C1 (cytochrome P450 family 26 subfamily C member 1)
- CYP26A1 (cytochrome P450 family 26 subfamily A member 1)
- RARA (retinoic acid receptor alpha)
- CYP26B1 (cytochrome P450 family 26 subfamily B member 1)
- RARB (retinoic acid receptor beta)
- RXRB (retinoid X receptor beta)

Study: PMC2235195
Link: https://pfocr.wikipathways.org/figures/PMC2235195__F1.html
